oxidoreductase activity, acting on a sulfur group of donors, NAD(P) as acceptor
Canis lupus familiaris, Gene Ontology annotations

Catalysis of an oxidation-reduction (redox) reaction in which a sulfur-containing group acts as a hydrogen or electron donor and reduces NAD or NADP.

Identifier: GO:0016668
Synonyms: oxidoreductase activity, acting on NADH or NADPH, disulfide as acceptor; oxidoreductase activity, acting on NADH or NADPH, disulphide as acceptor; oxidoreductase activity, acting on sulphur group of donors, NAD or NADP as acceptor
Parent terms: is a oxidoreductase activity, acting on a sulfur group of donors
Child terms with annotated genes: dihydrolipoyl dehydrogenase (NADH) activity (1); glutathione-disulfide reductase (NADPH) activity (4); protein-disulfide reductase [NAD(P)H] activity (7)
Aspect: molecular function
Evidence codes: IEA electronic annotation

Genes annotated directly: enables, IEA (5):
DLD, GSR, TXNRD1, TXNRD2, TXNRD3

Further genes annotated to more specific terms (4):
TXNDC17, NXN, PGK1, SELENOT
